pyridoxal 5'-phosphate salvage
Candida albicans SC5314, Gene Ontology annotations

Any process that generates pyridoxal 5'-phosphate, the active form of vitamin B6, from derivatives of it without de novo synthesis.

Identifier: GO:0009443
Synonyms: pyridoxal 5' phosphate salvage
Parent terms: is a pyridoxal 5'-phosphate biosynthetic process; is a metabolic compound salvage
Aspect: biological process
Evidence codes: IBA biological aspect of ancestor; IEA electronic annotation

Genes annotated directly (2):
- BUD16 (putative pyridoxal kinase): acts upstream of or within, IEA | involved in, IBA
- CAALFM_C601750CA (putative pyridoxal kinase): acts upstream of or within, IEA | involved in, IBA
